Organism: Mus musculus
Source: Gene Ontology annotations
Aspect: molecular function
Evidence codes: IBA biological aspect of ancestor; IDA direct assay; IEA electronic annotation; IMP mutant phenotype; ISO sequence orthology; ISS sequence or structural similarity

Genes annotated directly (30):
- Ago1 (argonaute RISC catalytic subunit 1): enables, IDA PMID:22053081; IDA PMID:23185045; IBA; IEA; 1 more
- Ago2 (argonaute RISC catalytic subunit 2): enables, IMP PMID:22503104; IDA PMID:23185045; IDA PMID:24101522; IBA; 2 more
- Ago3 (argonaute RISC catalytic subunit 3): enables, IBA; IEA; ISO
- Ago4 (argonaute RISC catalytic subunit 4): enables, IBA; IEA; ISO
- Dicer1 (dicer 1, ribonuclease type III): enables, IDA PMID:18604195
- Fgfr3 (fibroblast growth factor receptor 3): enables, IDA (has input Mir701) PMID:32060985
- Fmr1 (fragile X messenger ribonucleoprotein 1): enables, IDA PMID:20159450; ISS; IEA; ISO
- Gm10768 (predicted gene 10768): enables, IDA (has input Mir214) PMID:29363576; IMP (has input Mir214) PMID:29363576
- Gm15290 (predicted gene 15290): enables, IDA (has input Mir27b) PMID:28943435
- Kcnq1ot1 (KCNQ1 overlapping transcript 1): enables, IDA (has input Mir701) PMID:32060985
- Lin28a (lin-28 homolog A): enables, IDA (occurs in embryonic stem cell) PMID:18604195; IDA PMID:18604195; IDA PMID:26045559; IDA PMID:28671666
- Mdrl (mitochondrial dynamic related lncRNA): enables, IDA PMID:25057983
- Mir361 (microRNA 361): enables, IDA PMID:25057983
- Mir484 (microRNA 484): enables, IDA PMID:25057983
- Pou5f1 (POU domain, class 5, transcription factor 1): enables, ISO
- Pum1 (pumilio RNA-binding family member 1): enables, IEA; ISO
- Pum2 (pumilio RNA-binding family member 2): enables, ISO
- Qki (quaking, KH domain containing RNA binding): enables, ISS; ISO
- Rc3h1 (RING CCCH (C3H) domains 1): enables, IDA PMID:25697406
- Socs3 (suppressor of cytokine signaling 3): enables, IDA (has input Mir409; has input Mir1896) PMID:30294880; IMP (has input Mir409; has input Mir1896) PMID:30294880
- Sox2 (SRY (sex determining region Y)-box 2): enables, ISO; IEA
- Sox4 (SRY (sex determining region Y)-box 4): enables, IDA (occurs in brain; occurs in cytoplasm; has input MGI:MGI:4454897) PMID:26802803
- Spout1 (SPOUT domain containing methyltransferase 1): enables, ISS; IBA; IEA; ISO
- Tarbp2 (TARBP2, RISC loading complex RNA binding subunit): enables, IEA
- Trim71 (tripartite motif-containing 71): enables, IDA PMID:22735451; IBA; IEA; ISO
- Tut4 (terminal uridylyl transferase 4): enables, IDA PMID:28671666
- Tut7 (terminal uridylyl transferase 7): enables, ISS; ISO
- Zc3h7a (zinc finger CCCH type containing 7 A): enables, IEA; IBA; ISO
- Zc3h7b (zinc finger CCCH type containing 7B): enables, IEA; IBA; ISO
- Zfp697 (zinc finger protein 697): enables, IDA PMID:39141348

Genes annotated directly: enables, ISS; IEA; ISO (12):
- Ddx21 (DExD box helicase 21)
- Hnrnpa2b1 (heterogeneous nuclear ribonucleoprotein A2/B1)
- Rbm10 (RNA binding motif protein 10)
- Zfp346 (zinc finger protein 346)
- Pnpt1 (polyribonucleotide nucleotidyltransferase 1)
- Rbm4 (RNA binding motif protein 4)
- Matr3 (matrin 3)
- Elavl1 (ELAV like RNA binding protein 1)
- Hnrnpa1 (heterogeneous nuclear ribonucleoprotein A1)
- Zc3h10 (zinc finger CCCH type containing 10)
- Zc3h12a (zinc finger CCCH type containing 12A)
- Ybx1 (Y box protein 1)

Shown not to apply (1):
- Dnd1 (DND microRNA-mediated repression inhibitor 1): enables, ISS

GO term: miRNA binding
Binding to a microRNA, a 21-23 nucleotide RNA that is processed from a stem-loop RNA precursor (pre-miRNA) that is encoded within plant and animal genomes.
Identifier: GO:0035198
Synonyms: microRNA binding
Parent terms: is a regulatory RNA binding
